Organism: Caenorhabditis elegans
Source: UniBind robust binding sites (part 2 of 2)
Method: ChIP-seq peaks with a well-placed motif match, within 500 bases of a transcription start site

Genes with a site, most supported first, continued:
col-3 col-117 T28C6.8 npp-23 rad-54.L2 D1046.2 D1046.15 C53B4.2 C53B4.3 C53D6.20 C53D6.21 C53D6.6 C01F6.13 C46C2.8 C46C2.12 F49C12.12 vha-17 vps-26 hsp-12.6 21ur-14949 copb-2 F38E11.25 F38E11.11 F38E11.23 F56H11.9
spp-18 mca-1 ins-7 ZK1251.14 nhr-97 mir-5551 fat-4 K07F5.21 pyp-1 ipla-7 21ur-14738 col-2 ndc-80 21ur-14295 gtbp-1 K08F4.3 K08F4.14 copg-1 K04D7.8 K04D7.10 daf-14 Y43C5A.3 rad-51 R09E10.13 unc-43
R11A8.1 mpz-5 mask-1 F13B12.2 egl-21 ced-5 F01D4.5 C02F4.11 C02F4.10 R09H10.7 fmo-2 R102.6 R102.7 cyb-1 ugt-54 21ur-14343 R13.7 T11G6.5 F13E9.13 ZK593.13 ZK593.14 Y69E1A.9 F13H10.3 mogs-1 mir-53
hrg-4 ttr-16 bcc-1 M7.14 rps-5 skih-2 pigq-1 cpt-2 dnj-1 B0035.19 B0035.13 znf-207 T01G1.2 T01G1.6 T01G1.7 F22B3.16 F22B3.17 C10C6.8 C10C6.11 catp-8 mbf-1 nse-4 twk-25 21ur-15164 M04B2.10
M04B2.12 M04B2.13 srgp-1 ZK809.8 ZK809.13 magi-1 K01A6.16 K01A6.17 mir-8207 gem-4 mob-1 mir-124 C29E6.13 C29E6.9 ZK617.8 ZK617.18 F11A10.9 mig-32 F11A10.6 M18.11 M18.12 B0001.3 marb-1 F35G2.3 F35G2.9
rpl-34 ppm-1.H 21ur-13227 ufd-1 ccr-4 ZC518.6 rps-23 dpm-3 gex-3 F08G5.3 F08G5.t1 F08G5.18 F08G5.17 F08G5.19 F53B2.8 ZK795.2 ZK795.3 eak-7 hsb-1 let-99 pgp-1 Y55D9A.2 C27D8.2 C27D8.3 clec-186
K08D8.7 K08D8.8 mbk-2 scl-2 C39E9.17 C39E9.8 prcc-1 C39E9.12 best-1 B0564.2 C48D1.1 lin-54 rpl-12 ttr-45 Y67H2A.2 Y67H2A.10 micu-1 far-6 W02A2.11 srsx-25 rplp-2.2 popl-7 Y62E10A.24 mdt-9 Y62E10A.20
Y62E10A.23 tlp-1 21ur-3629 21ur-1379 Y45F10D.16 21ur-1127 21ur-3098 21ur-11147 21ur-11384 lin-66 21ur-10153 21ur-926 21ur-558 21ur-3542 21ur-4180 21ur-8907 21ur-12729 21ur-9533 Y37A1B.t1 Y37A1B.334 21ur-436 21ur-973 21ur-496 21ur-860 21ur-7430
21ur-13904 21ur-8313 21ur-9224 21ur-14643 21ur-7212 noah-2 21ur-4846 21ur-4611 sqrd-1 21ur-936 21ur-10600 21ur-121 21ur-5114 21ur-10020 21ur-10002 21ur-11396 21ur-1023 21ur-3030 21ur-15421 21ur-14542 21ur-15255 Y64G10A.355 21ur-4376 21ur-2823 21ur-13836
21ur-9219 21ur-13095 21ur-4643 21ur-4642 21ur-13524 21ur-10087 21ur-5804 21ur-7026 Y67A10A.14 21ur-7591 21ur-10179 ssu-2 21ur-4423 21ur-11971 21ur-8888 21ur-1984 21ur-5550 21ur-916 21ur-14429 21ur-7402 nspg-9 21ur-5258 21ur-4100 21ur-10364 21ur-7680
21ur-7490 21ur-7516 21ur-11848 21ur-2040 21ur-8524 21ur-6561 21ur-865 21ur-12748 21ur-6848 21ur-5138 dmd-6 Y57G11C.31 21ur-1100 21ur-3865 21ur-3351 21ur-11266 21ur-15002 21ur-2762 21ur-2510 21ur-14307 21ur-5671 21ur-10740 21ur-12310 21ur-9612 Y57G11C.3
mrps-7 melo-1 coq-3 nuo-3 Y57G11C.1147 Y57G11C.22 21ur-847 21ur-12495 21ur-13046 21ur-10291 21ur-14646 21ur-5629 21ur-1113 21ur-5152 21ur-11937 21ur-11680 21ur-7143 21ur-9766 Y57G11C.1136 21ur-2599 21ur-14718 21ur-10250 21ur-9510 21ur-11836 21ur-6681
dpy-4 21ur-15 21ur-11430 fcd-2 sup-24 Y73F8A.1165 ntl-11 fdx-2 Y105C5A.1268 Y105C5A.1272 21ur-3993 21ur-11531 21ur-11265 21ur-8090 21ur-8447 21ur-14930 21ur-1867 21ur-8767 Y105C5A.24 21ur-12894 21ur-6796 21ur-8073 21ur-6263 21ur-685 21ur-6643
21ur-9671 21ur-6187 Y105C5B.5 21ur-2376 21ur-8573 21ur-14053 21ur-6528 21ur-13055 21ur-6618 Y105C5B.t4 Y105C5B.1415 Y105C5B.t1 Y105C5B.t2 Y105C5B.t3 21ur-10803 Y105C5B.19 21ur-6651 21ur-9052 21ur-8056 21ur-6387 21ur-12604 21ur-11545 21ur-3369 21ur-189 21ur-4440
21ur-4102 21ur-2485 21ur-10901 21ur-14482 21ur-1441 21ur-12855 21ur-13200 21ur-7757 21ur-4158 21ur-4922 21ur-8064 21ur-12342 21ur-15103 Y65A5A.1 Y65A5A.t2 Y65A5A.25 21ur-5886 21ur-6828 21ur-7141 21ur-8609 T06A10.107 arf-6 Y116A8C.9 Y116A8C.23 Y116A8C.29
uaf-2 21ur-3658 21ur-3097 21ur-6650 21ur-7280 21ur-3685 21ur-4920 21ur-13449 21ur-5989 21ur-9634 21ur-12454 21ur-8851 hsp-1 F26D10.23 T02D1.8 cgp-1 cul-3 arid-1 lec-12 lipl-5 M02H5.8 nhr-203 nhr-201 nhr-99 nhr-55
nhr-131 lipl-3 F48G7.4 nhr-83 nhr-190 srx-21 fbxa-72 str-238 sti-1 cutl-22 T21H3.1 tank-1 amn-1 rga-4 ges-1 R09B5.11 cnc-4 cnc-2 unc-60 F53E2.2 F16B4.4 nhr-178 nhr-117 F36H9.7 Y32G9B.1
T10B5.7 T10B5.3 knl-3 T10B5.4 cct-7 T10B5.13 Y32G9A.15 alh-5 F59A7.8 ckb-4 ldp-1 srbc-24 nhr-13 cyp-32B1 cyp-33C4 cyp-33C7 nhr-227 W02H5.2 W02H5.17 W02G9.4 thum-1 W02G9.t2 W02G9.7 dod-3 arrd-18
arrd-20 arrd-21 arrd-22 gst-33 rpl-11.1 T22F3.2 T22F3.t2 T22F3.t3 21ur-15544 F59B1.8 unc-132 R08E5.1 rips-1 H10D18.1 B0213.23 cyp-34A9 nlp-29 nlp-28 nlp-27 nhr-57 nhr-114 figl-1 mcm-7 F32D1.3 rft-2
exc-15 unc-62 F54D11.4 Y61A9LA.10 pmt-2 tig-2 F39G3.3 hsp-6 C37H5.5 C37H5.15 C37H5.16 abhd-5.1 ugt-9 ugt-8 ugt-13 tam-1 srr-6 21ur-13377 srr-4 cpt-4 pqn-51 K11D12.14 Y58A7A.1 Y58A7A.3 ugt-63
F14F9.8 ttc-37 C35A11.2 C35A11.7 C35A11.4 F08F3.4 F08F3.10 F08F3.12 linc-96 acl-6 dnj-19 nhr-47 C24G6.10 C24G6.12 hpo-15 mms-19 hir-1 C24G6.11 syp-2 cox-16 CD4.13 CD4.18 CD4.19 vps-37 C14C11.4
clec-1 F25B4.12 pgph-3 pgph-2 F44E7.9 F26F12.11 lrpr-1 syf-3 bus-28 mcp-1 C10F3.16 F29G9.9 dhs-17 F29G9.15 F29G9.11 F29G9.12 crt-1 Y38A10A.8 Y38A10A.10 F17A9.4 rme-1 W06H8.15 K08B12.9 mrck-1 F31F7.5
F31F7.6 F31F7.8 F31F7.1 K12B6.9 cest-24 T28C12.8 F13H6.8 F13H6.27 cest-33 T05H4.16 atp-4 acl-8 ZK40.8 lec-10 ubh-1 acs-1 F46E10.14 K04A8.16 K04A8.17 K04A8.12 K04A8.14 twk-10 K04A8.t2 hcp-1 cpr-4
21ur-14330 T10H9.10 W02F12.2 W02F12.10 W02F12.4 ZC487.6 T25F10.11 spe-39 spn-4 K11C4.12 VC5.2 linc-117 kxd-1 C13F10.6 C13F10.8 C13F10.1 hpo-9 hyls-1 F18E3.11 F18E3.13 ddo-2 nhr-94 nhr-152 T05B11.10 rpl-39
fau-1 C26F1.13 C26F1.14 21ur-10679 C37C3.9 anr-36 C37C3.16 C37C3.18 let-413 F26D11.15 ech-3 F43H9.4 F43H9.5 cest-17 K07C11.7 K07C11.8 C16D9.11 C16D9.t2 C16D9.12 sel-9 W02D7.8 21ur-15011 C08D8.3 C08D8.6 mpdu-1
F52E1.5 F52E1.14 F52E1.15 F52E1.16 K11D5.2 ZK994.7 symk-1 F25G6.9 F41E6.5 vps-60 nssp-58 F41E6.12 atg-18 F28A12.5 F28A12.9 cln-3.3 ZC190.13 B0507.13 linc-69 B0507.2 C01B7.8 C01B7.14 K06C4.18 K06C4.22 unc-23
T19A5.3 T19A5.10 T19A5.13 T27E4.7 T27E4.13 F21C10.9 spl-2 col-144 spas-1 sphr-1 T18H9.10 F07C3.11 F07C3.9 ZK682.9 ZK682.10 ntl-2.2 K07B1.4 acl-14 E02C12.8 F36D4.11 H24G06.2 K06A4.10 K06A4.t1 K06A4.13 C50F4.15
rgef-1 cyp-29A4 T06E4.16 tag-120 slcr-46.3 drap-1 F40F9.14 F40F9.15 sta-2 F58E6.17 lsy-12 R07B5.10 R07B5.11 clp-9 C50H2.16 rmh-2 suds-3 C27H6.5 uda-1 K08H10.13 acl-2 T06E8.2 F57A8.1 T06E8.3 T06E8.8
nhr-12 R04B5.5 ugt-17 C51E3.10 C51E3.11 C51E3.12 ZK856.5 ZK856.7 chpf-1 nhr-232 Y22F5A.10 Y22F5A.8 Y22F5A.9 B0024.18 crim-1 arx-2 K07C5.13 sluh-7 ceeh-2 Y32F6A.5 crp-1 Y32F6B.7 Y32F6B.9 F25D1.10 F25D1.11
ttr-23 F29F11.17 F29F11.7 F29F11.8 F29F11.9 F29F11.15 F29F11.21 C05A2.2 T28B11.4 T28B11.17 T28B11.18 T28B11.6 T28B11.9 T28B11.21 T28B11.23 T28B11.8 mre-11 wdr-5.3 D1054.18 D1054.23 lig-1 C29A12.1 saeg-1 F53H10.4 F32D8.3
F32D8.12 sec-61.G F32D8.15 F32D8.17 nssp-63 F58B4.5 F17C11.11 F17C11.16 F17C11.24 pptr-2 dhs-18 T04C12.7 21ur-14351 T04C12.32 T04C12.11 T04C12.31 T04C12.8 T04C12.15 T04C12.21 act-2 T04C12.18 T04C12.23 T04C12.24 T04C12.16 T04C12.25
T04C12.19 Y42A5A.10 Y42A5A.11 nlp-33 T19C4.24 T19C4.22 T19C4.5 K10D6.23 cyp-29A2 ima-1 dvc-1 T03F7.11 T03F7.7 T03F7.8 T03F7.14 tmed-10 T02E9.15 T02E9.19 K03B8.17 K03B8.t1 21ur-12485 K03B8.18 F57B7.6 F57B7.11 C55A6.12
C55A6.1 C55A6.10 pafo-1 F38B7.2 nhr-101 pms-2 nhr-68 H12C20.7 piit-1 sas-5 F35B12.11 F35B12.10 F35B12.12 bir-1 linc-153 ceh-27 F46F3.22 F46F3.6 F46F3.15 F46F3.23 F46F3.20 F55A11.6 F55A11.11 F55A11.10 F55A11.13
D2023.1 D2023.17 R13H4.11 hmp-1 R31.7 cpr-1 C52E4.17 rpt-1 cyl-1 C52E4.7 pkc-1 F10C2.10 mir-87 F10C2.11 gtnt-38 nhr-206 nhr-208 C27A7.5 rnp-1 ogdh-2 K12F2.3 K12F2.4 K12F2.5 rad-50 F55C5.14
frm-7 F55C5.17 R04F11.2 R04F11.5 twk-13 R04F11.t1 R04F11.8 tomm-20 F23H12.3 miga-1 K01D12.20 hrg-2 egl-10 F28C1.10 F28C1.11 W04D2.8 W04D2.9 W04D2.12 W04D2.7 W04D2.14 T28H10.2 lgmn-1 21ur-14776 C14C10.8 ccch-3
K10C8.t1 K10C8.5 dhs-21 C15C8.7 ZC455.t1 ZC455.14 ugt-5 ugt-4 ZC443.2 ZC443.8 C44H9.5 21ur-10460 T07F10.3 R90.8 R90.10 R90.11 T16G1.7 T16G1.6 T16G1.4 hrg-9 R186.8 try-10 lap-2 W07G4.5 21ur-11069
C34B4.2 C34B4.11 B0365.10 T09E8.6 col-159 col-160 C34D1.4 zip-5 C26E1.2 C50B6.3 F32H5.3 srx-125 ifbp-1 somi-1 F25H9.2 gut-2 eea-1 bir-2 nuaf-1 C50B8.4 fmo-4 H37A05.5 rde-12 tag-65 ccz-1
zipt-9 F20G2.7 swan-2 sel-10 F55B12.10 srx-135 stdh-1 R10D12.1 R10D12.19 ric-7 mtl-2 T08G5.1 T08G5.11 T08G5.18 smy-4 21ur-15491 cest-1.2 atfs-1 K02E11.13 F47B8.4 vha-13 Y49A3A.3 cyn-1 Y49A3A.4 F56A12.11
mir-241 F56A12.8 fntb-1 dlat-1 hsp-16.20 F08H9.10 F08H9.14 R02D5.15 R02D5.18 R02D5.16 R02D5.17 R02D5.21 R02D5.22 R02D5.9 C54G10.1 srh-17 unc-112 Y50E8A.20 rin-1 C48G7.4 ZC412.t1 ZC412.10 ZC412.12 W09D12.5 21ur-15104
cdt-2 T01C3.2 obr-2 F14H8.t1 F14H8.10 sdc-3 C25D7.9 C25D7.17 C25D7.18 aipl-1 cyn-7 bath-36 Y75B12B.16 plc-2 pqn-71 nhr-151 C06B8.t3 C06B8.15 rpl-38 atx-3 F53E4.1 str-101 fbxa-69 F54B8.4 pzf-1
T10C6.15 skr-3 cyp-37B1 nhr-193 pptr-1 W08G11.6 gst-44 F13A7.14 comt-2 Y32B12B.2 W06G6.t1 W06G6.t3 W06G6.17 W06G6.19 W06G6.t2 W06G6.18 W06G6.20 pus-1 ctps-1 srw-47 F47H4.2 fbxa-134 fbxa-108 fbxa-156 E01B7.2
slr-2 Y37H2A.16 R10E8.8 C08E8.12 C08E8.15 C08E8.4 hmit-1.1 ints-5 Y51A2D.13 Y51A2D.28 Y51A2D.33 Y17D7C.3 nhr-170 ncs-5 ptr-22 Y39B6A.43 nhr-95 Y39B6A.t7 Y39B6A.1 C25F9.5 C25F9.14 M04C3.1 unc-51 dcs-1 sec-23
swsn-1 cdkr-3 prmt-1 F48F5.6 B0250.4 rpl-8 calf-1 B0250.15 dhcr-7 B0250.5 dct-16 W01F3.2 F53F8.5 F53F8.6 Y44A6C.4 dnj-25 pha-4 F38A6.6 F38A6.7 F38A6.8 hif-1 tpan-1 num-1 mrps-12 fkb-6
F31D4.2 fbxa-222 M02E1.1 mir-800 ife-2 hrg-11.4 R04A9.t1 F52D1.2 B0310.7 B0310.9 B0310.10 B0310.12 F13C5.2 T19D7.6 F02G3.2 F02G3.4 ile-2 trap-2 F25E2.3 21ur-14970 daf-3 F56F10.2 F56F10.t1 F56F10.10 ZC13.1
F55A4.11 F55A4.12 F49E7.t3 K03E6.8 ife-4 C05D9.10 C05D9.11 C05D9.9 ttr-37 F56C3.t1 F56C3.1 F19G12.10 F19G12.14 D1005.2 21ur-13385 F07G6.12 elc-2 T26C11.4 T26C11.9 ceh-39 T26C11.10 T26C11.t1 Y59E1B.t2 Y59E1B.5 Y102A11A.15
lsy-2 F48B9.10 F48B9.11 T14F9.7 vha-15 AH9.6 mir-73 mir-74 T24D8.11 T24D8.14 T24D8.16 mir-75 asna-2 mir-82 gid-2 fox-1 R04B3.7 rabr-1 R11B5.11 R11B5.t2 R11B5.3 F52H2.13 F52H2.3 F52H2.t2 F52H2.10
aat-3 F52H2.9 F52H2.12 F52H2.5 F52H2.15 H01M10.1 nhr-40 C09B7.7 C09B7.2 immt-1 T14G11.6 F25H10.2 F55F1.2 C14A11.9 C14A11.6 ntfc-1 kin-29 B0410.3 B0410.4 F52B10.11 F52B10.14 F52B10.16 Y71H10A.3 Y71H10A.4 Y41G9A.13
Y41G9A.14 gbb-1 aqp-7 M02F4.t1 M02F4.t2 M02F4.12 cnnm-3 twk-26 C33D12.15 pccb-1 gcc-1 C15C7.12 F28B4.6 F28B4.9 F11D5.1 ZK563.t1 ZK563.8 slcf-2 dhs-27 ZK377.7 ZK377.13 glt-1 T27A10.6 T27A10.9 T27A10.11
C18B2.4 C18B2.5 C18B2.8 R11G1.7 tag-52 C02F12.t1 C01C4.5 T14G12.11 F47B7.2 F35A5.t1 F35A5.10 F35A5.8 fkh-9 K03C7.13 K03C7.10 K03C7.15 K03C7.6 K03C7.8 K03C7.5 K03C7.12 T22B2.8 sup-12 T19D2.6 R02E12.t1 R02E12.9
R02E4.3 vha-12 W01H2.2 F48D6.6 taf-11.1 C52B9.4 C52B9.15 C24A8.5 F25F6.t2 F25F6.2 F25F6.4 aps-2 ncr-1 F46H6.11 dgk-2 F46H6.8 spr-3 pdi-2 C07A12.19 C07A12.11 C07A12.18 C07A12.12 C07A12.16 C05E11.6 amt-4
C05E11.9 T13H2.6 T13H2.8 nhr-45 tmem-135 K02G10.9 dnj-14 glit-1 DL2.1 DL2.2 C39E6.12 lon-2 F43C9.2 F43C9.t1 F43C9.5 R08E3.9 R08E3.12 F39C12.8 tsp-14 T07F12.9 T07F12.10 T07F12.11 T07F12.8 T07F12.2 T07F12.6
K05B2.2 K05B2.9 lfi-1 ZC8.6 ZC449.t1 ZC449.10 C24H10.2 cal-5 dpy-8 mans-3 T03G11.20 T03G11.19 H28G03.2 Y34B4A.7 nspg-14 Y34B4A.13 hst-6 rga-8 Y34B4A.15 ift-81 F32A6.8 C26B9.1 F35C8.5 scav-1 C41A3.8
C41A3.9 C25F6.6 C25F6.t4 C25F6.23 dpyd-1 C25F6.13 C25F6.16 C25F6.17 C25F6.22 C25F6.11 C25F6.26 C25F6.t2 C25F6.t3 21ur-15511 mboa-3 C54G7.16 soc-3 F14D12.10 F14D12.11 F14D12.12 T22B7.7 egl-13 set-20 W01C8.11 E03E2.t3
E03E2.2 rgs-6 C41G11.15 C41G11.18 C41G11.20 C41G11.7 C41G11.14 F46G11.2 F46G11.t1 F46G11.t2 F46G11.11 F46G11.14 F13D11.14 F13D11.21 puf-9 W06B11.7 W06B11.9 W06B11.8 atat-2 acs-17 mig-23 R07E4.7 C09B8.4 hsp-25 C09B8.10
C09B8.11 C09B8.14 gln-1 hsp-3 C15H9.4 C15H9.2 nnt-1 C15H9.13 C15H9.9 C34H3.5 C34H3.13 T25B2.2 daf-9 bca-1 C14F11.t1 C14F11.16 C14F11.29 C14F11.31 C14F11.11 got-2.2 C14F11.15 lro-1 T07H6.t2 21ur-12998 sup-7
C03B1.16 pept-1 K04E7.4 cdf-1 glr-8 F22A3.16 F22A3.13 ets-4 ilys-5 T28B4.10 cpr-6 C56E10.3 nhr-173 acr-2 F38B6.10 F38B6.17 F38B6.19 F38B6.21 K11G12.6 R03E9.7 R03E9.10 abts-4 H22K11.8 atg-2 M03A8.6
dhs-28 F41B4.1 F41B4.3 F14B8.t1 F14B8.13 F14B8.6 C16E9.23 F01E11.12 B0403.11 B0403.12 B0403.13 pdi-6 C36B7.6 ist-1 F43E12.t1 C55B6.1 C55B6.6 ZK867.11 ZK867.15 ZK867.14 ZK867.16 F46H5.9 F46H5.2 spp-3 spp-2
spp-5 21ur-10121 C07D8.6 C10A4.10 linc-67 coh-1 gly-12 F48E3.11 uggt-1 F48E3.6 F46C8.10 dpy-7 PDB1.2 F08C6.5 PDB1.1 apy-1 adt-2 F26A10.15 F26A10.18 F27D9.13 unc-18 K09F5.4 K09F5.12 spp-14 K09F5.9
ZK154.4 R03G5.8 C54D2.16 mir-240 mir-786 mir-8203 sfxn-2 C14F5.9 sdpn-1 C18A11.t2 C18A11.13 C18A11.1 dao-3 C02B8.6 F22F1.t1 F22F1.10 F22F1.t8 F22F1.t9 F22F1.7 F22F1.8 C17H11.6 endu-2 M60.11 M60.7 M60.9
M60.10 sec-16A.2 F40B5.2 tbc-18 F41D9.2 tag-123 mec-10 mir-788 F18E9.11 F18E9.3 H35N09.t1 H35N09.t2 H35N09.3 H35N09.4 F12D9.t4 F12D9.t2 F12D9.t3 F12D9.5 F12D9.7 K09E2.2 F53A9.6 F53A9.7 asns-2 M02D8.5 chup-1
R04E5.7 R04E5.t6 R04E5.17 R04E5.8 ifd-1 C28G1.t4 C28G1.t5 C28G1.t2 C28G1.t3 C28G1.7 C28G1.10 ubc-21 ubc-22 sup-21 cyn-8 D1009.t1 D1009.7 C48C5.4 C48C5.5 C48C5.8 C48C5.9 C24A3.13 snf-12 H08J11.t2 H08J11.t4
H08J11.5 H08J11.7 H08J11.13 H08J11.3 C25A11.2 tmbi-4 vav-1 C35B8.6 F18G5.t1 gly-13 B0416.7 pkc-2 fln-2 memb-1 ZK899.1 ZK899.t1 ZK899.9 ZK899.10 rtkn-1 F49E2.t1 21ur-15001 F49E2.8 C11E4.8 C11E4.t1 F34H10.t1
F34H10.7 T14B1.1 ifp-1 F15G9.5 F15G9.t1 F15G9.t2 F15G9.8 F15G9.9 slc-17.9 T09B9.4 F36G3.3 vab-15 R07B1.20 glo-1 tsp-21 C17G1.9 C17G1.11 C17G1.12 C17G1.5 pssy-1 F19C6.12 F19C6.9 F19C6.11 F19C6.4 ZC373.5
oac-14 F09B9.8 F09B9.t1 F09B9.7 unc-115 myrf-2 nucb-1 F44A6.4 C14H10.3 C14H10.6 fipr-21 acl-5 R07E3.4 pkn-1 git-1 mboa-7 glo-3 syd-2 F59F5.9 M79.11 M79.14 abl-1 M79.15 M79.2 daf-12
F11A1.t1 F11A1.t2 F11A1.11 T01C1.t1 T01C1.9 F31B12.t1 F31B12.6 C05A9.4 haly-1 suca-1 F47B10.12 acbp-3 F47B10.9 K09C8.7 nas-10 K09C8.t1 K09C8.11 F59F3.10 del-5 F58A3.4 F58A3.6 clc-1 lpr-3 C09F12.6 lpr-4
sulp-7 W02H3.t1 C34F6.9 C03A3.2 ttyh-1 F42E11.6 prmn-1 F08B12.11 slo-2 F08B12.4 pek-1 F46C3.2 F46C3.6 hum-4 F48C5.4 F48C5.6 T25C12.10 T25C12.7 T25C12.6 hpo-34 F29G6.4 sdc-2 C35C5.8 C35C5.9 selt-1.1
frm-3 H05G16.2 F52D10.8 T04F8.2 T04F8.7 C44C10.11 D1053.4 nspa-9 C40H5.t1 C40H5.13 mir-239.2 C34E11.9 rsd-3 xtr-1 F55G7.t2 F55G7.6 set-6 spig-15 ucr-2.1 nmat-1 W03G11.t1 pycr-1 F57G12.1 F57G12.6 F57G12.12
E01G6.2 E01G6.5 F17A2.4 srd-44 F17A2.t1 F19H6.t1 F17E5.2 tsct-1 T24D3.3 T24D3.4 T18D3.1 T18D3.9 H36L18.5 lep-5 C02B4.t1 nhr-17 C02B4.11 abf-5 gei-3 nhr-27 C52G5.5 C52G5.9 T14G8.t1 T14G8.3 bcat-1
K02A4.3 K02A4.11 K02A4.13 K02A4.14 pqn-18 gmap-1 ppk-3 F11C1.1 F11C1.7 C53C7.t3 C53C7.6 C53C7.5 C53C7.t1 C53C7.t2 F48C11.5 asp-4 nhr-32 K08H2.t1 K09A11.1 K09A11.t1 cyp-14A4 R04D3.t5 R04D3.13 R04D3.t4 R04D3.14
sir-2.2 F46G10.4 ptr-24 mxl-3 C49F8.5 C49F8.9 21ur-14870 C49F8.6 C49F8.12 C49F8.13 F02C12.3 F02C12.7 linc-34 F02D10.t3 F02D10.14 F18H3.6 cah-4 F54B11.8 C40C9.t1 C40C9.6 C04A11.8 gck-4 K11E4.t1 K11E4.11 K11E4.t2
pix-1 K11E4.t5 K11E4.t6 K11E4.9 K11E4.10 nkb-3 F55F3.9 F55F3.t2 F55F3.6 F55F3.8 obr-3 F19D8.9 F19D8.10 T21H8.7 T21H8.8 ekl-5 K02B9.6 K02B9.9 F48F7.6 cytb-5.1 C04C11.11 C33G3.4 F16B12.6 F28H6.t1 F28H6.9
F28H6.4 F28H6.t4 F28H6.t5 lgc-25 R03E1.t1 R03E1.t2 R03E1.5 sym-4 C37E2.8 ceh-37 K06G5.5 K06G5.10 rtw-5 K06G5.6 K04C1.2 C11H1.5 C11H1.10 prx-1 K04G11.8 M163.t2 M163.11 M163.20 his-24 M163.16 M163.19
M163.1 M163.17 linc-54 T24C2.5 nhr-3 H01A20.2 H01A20.5 tap-1 bltp-3B tmem-184 F33C8.9 C05G5.1 let-7 C05G5.8 wshc-2 F42D1.8 F42D1.11 F42D1.t1 C27C12.1 C27C12.4 F20D1.3 C18B12.10 fbxa-97 H40L08.3 H40L08.9
H40L08.2 H40L08.6 H40L08.7 H40L08.8 unc-7 C11G10.4 C11G10.6 C11G10.7 C11G10.10 C11G10.12 C11G10.1 C11G10.11 ucr-2.2 T10B10.t1 T10B10.t2 T10B10.13 T10B10.14 H03A11.9 H03A11.10 H03A11.2 F39B1.t1 mir-1829.3 F39B1.5 Y15E3A.15 Y15E3A.8
Y15E3A.13 F47C8.3 psa-3 F39D8.3 mocs-1 olrn-1 C02C6.14 dyn-1 gas-1 K09A9.9 ent-2 K09E9.3 K09E9.5 K09E9.1 21ur-15388 K09E9.11 F59D12.9 C03H12.1 Y7A5A.t1 Y7A5A.t4 Y7A5A.13 Y7A5A.14 Y7A5A.16 Y7A5A.t2 Y7A5A.t3
Y7A5A.18 Y7A5A.19 serp-1.1 F59F4.3 F53H4.6 csb-1 F53H4.4 C09G1.6 linc-7 B0395.3 F09C8.5 F09C8.1 slc-25A21 R11.t1 sgk-1 sdc-1 T01B4.t4 T01B4.4 T01B4.8 taf-3 F01G12.t1 F01G12.15 twf-2 F38E9.8 nas-39
K08B5.2 K08B5.1 K08B5.t2 K08B5.4 F59C12.4 C06G1.t3 C06G1.t4 C06G1.15 C06G1.t2 C06G1.11 C06G1.13 C06G1.t1 F43B10.4 F43B10.5 tag-343 F22H10.3 mct-6 C10E2.7 linc-100 cas-1 F52G3.1 F52G3.7 K02H8.4 ptrn-1 C30G4.4
rab-6.2 dhs-30 F10D7.5 fubl-3 mlc-2 C36E6.11 ZK54.3 tps-1 R106.7 R09G11.3 F31A3.6 F31A3.7 lec-9 cTel55X.1 Y48G1C.6 mtm-10 ztf-3 W04C9.8 T06A4.4 mig-1 npr-23 ceh-45 aps-3 rpl-17 Y48G8AL.17
Y48G8AL.18 mab-20 slc-17.6 F23C8.13 fbp-1 F32B5.1 F32B5.11 F32B5.16 Y71F9B.21 W10C8.17 col-48 Y54E10BL.8 C45E1.5 W01B11.6 F21A9.1 larp-5 fkb-5 akir-1 F54D7.9 mes-3 mat-1 prp-31 dhs-2 nath-10 klp-15
ctnb-1 xrep-4 dhhc-3 T09B4.5 T09B4.21 ech-1.2 T08B2.t1 T08B2.13 T08B2.14 C10G11.6 hrpk-1 K04F10.1 R10A10.3 D2092.13 dpf-3 dpy-14 M05B5.7 M05B5.9 plag-15 cyc-1 K04G2.14 lin-10 F02E9.3 cfim-1 cle-1
sup-17 DY3.11 DY3.12 F29D10.6 F29D10.7 T08G11.9 mef-2 ent-6 uev-3 F16A11.7 F16A11.9 anr-20 F16A11.1 C17E4.20 F30A10.3 ile-1 C16C2.9 C16C2.10 gpx-1 K10C3.13 tsp-7 Y106G6E.7 tag-353 F25D7.9 F25D7.11
blmp-1 F37D6.3 wbp-4 F32B4.5 R06C1.12 C15C6.3 pri-2 W02D9.2 trm-61A uba-2 nhx-8 fkb-2 F08A8.8 Y87G2A.1 Y87G2A.18 mir-1824 vps-28 agef-1 W09G3.6 rps-6 usp-3 Y71A12B.30 Y71A12B.31 dnj-29 ndua-2
Y105E8A.20 2L52.1 scc-2 K01A2.10 W08F4.17 W08F4.18 W08F4.7 alg-2 T07D3.12 W09B6.4 nol-6 bath-46 math-27 math-40 enri-1 F43C11.6 F43C11.14 mir-72 irld-48 hpa-2 ZC239.6 smu-2 F54D10.5 C33F10.18 lact-5
vps-24 eif-1 citk-2 crh-2 C34F11.18 drn-1 dhs-6 K05F1.10 F28B12.6 T24H7.9 T24H7.6 nmgp-1 bpl-1 F58F12.1 F58F12.7 plpp-1.2 T14B4.17 T14B4.18 T14B4.15 F31E8.4 mir-8192 cth-2 acdh-12 E04F6.17 dhs-7
F32A5.8 F35D2.16 R07G3.14 lin-26 T05A6.15 cki-1 dbt-1 ubh-4 algn-6 gpcp-2 ltd-1 K02C4.7 M110.3 srdh-1 eif-3.G sptf-2 T22C8.6 B0457.6 F37B12.5 F37B12.9 T24B8.17 sec-5 pir-1 let-23 ZK1067.t1
ZK1067.10 acs-7 ZK1320.9 egl-43 R53.4 psf-1 R53.9 R53.11 ztf-27 ptb-1 D2089.7 col-39 cdl-1 C09D8.15 F38A3.5 sdhd-1 ilkp-1 nuo-1 rpl-36A C09H10.11 C09H10.13 K07C10.2 K07C10.6 bigr-1 rpn-9
T06D8.9 T06D8.10 nduf-11 C05D12.8 hacl-1 B0334.17 F54D5.5 F54D5.20 F54D5.21 F13D12.10 ctsa-1.2 F43G6.14 clh-1 mir-45 ZK930.13 W03C9.9 mcm-2 ippk-1 Y17G7B.18 Y46G5A.14 Y46G5A.22 clec-62 Y38F1A.11 max-2 romo-1
mir-2215 E01G4.7 C01B9.5 W07G1.15 W07G1.18 W07G1.21 F01D5.12 F01D5.14 mes-2 kbp-3 K04B12.2 K04B12.8 usp-14 vnut-1 dhs-8 mog-4 tps-2 eif-3.B W01D2.3 W01D2.8 pole-4 nsun-5 metl-2 Y53F4B.9 Y53F4B.11
2RSSE.4 W05G11.7 affl-2 grk-2 W02B3.8 sucl-2 fbxa-77 fbxa-76 Y82E9BR.6 pals-21 Y67D2.2 eelo-1 sms-3 H14E04.2 tufm-1 phf-15 C46F11.4 linc-82 C14B1.2 wdr-5.1 lec-4 toh-1 brc-1 tag-131 H38K22.8
cdk-12 cku-80 R07E5.7 imph-1 sel-5 wdr-48 smc-4 F35G12.7 acy-1 F17C8.10 C27F2.12 hira-1 atp-2 C34E10.10 C34E10.12 F48E8.8 mlc-3 F56D2.5 ucr-1 ddx-15 C05H8.3 C05H8.4 wrm-1 R12B2.12 alh-9
F25B5.6 F25B5.9 mvk-1 F42A10.9 rpn-2 C23G10.7 oatr-1 C16A3.14 C05D11.13 zip-8 C09E7.4 K04C2.t1 K04C2.t2 K04C2.9 K04C2.11 prk-1 rpl-36 rps-14 prps-1 sap-140 C07H6.9 cls-1 akap-17A C07H6.2 C18H2.7
F44B9.8 grp-1 K06H7.7 sor-1 rpn-3 hsp-110 C30C11.14 F42H10.2 ess-2 C04D8.2 C06E1.11 F22B7.9 prx-19 ZK637.6 21ur-13808 R107.2 R107.5 gst-1 sec-16A.1 ufc-1 C40H1.11 R10E11.6 fbxa-155 ZK1128.7 ZK1128.9
K08E5.7 cts-1 ttr-15 spp-1 unc-49 W09D10.5 W09D10.4 sca-1 K11D9.8 fbxb-85 hex-3 Y47D3B.20 Y47D3B.23 xpb-1 C24H11.5 C24H11.2 C24H11.t1 C24H11.13 brp-1 Y75B8A.28 zip-12 Y75B8A.63 Y49E10.t1 Y49E10.32 cccp-1
sql-1 pqn-80 taf-7.2 elpc-2 ZK1010.10 F14F7.t1 F14F7.6 Y43F4B.10 dph-7 T12D8.5 W06F12.5 W06F12.8 gegf-1 Y38C1AA.16 pat-6 mrpl-55 Y55F3AR.2 cct-8 Y55F3AR.4 Y104H12D.2 rfc-2 K03H6.5 Y41D4B.17 nhr-146 Y41D4A.4
Y41D4A.6 F52C12.2 Y38F2AL.8 Y38F2AL.10 Y38F2AL.12 Y54G2A.68 Y54G2A.69 vrp-1 Y54G2A.28 mir-270 T26C12.1 B0546.3 dyf-3 pdhb-1 smgl-2 F56D6.8 wrt-5 tsen-34 dpy-13 dct-7 rpl-7A set-21 Y24D9A.9 rpl-18A Y17G9B.5
R11E3.19 dgs-1 21ur-9884 21ur-15226 21ur-6616 21ur-2121 21ur-3864 21ur-12793 21ur-15178 21ur-7327 21ur-10611 21ur-14391 21ur-12467 slc-46A 21ur-8908 elo-5 21ur-7851 21ur-13654 21ur-14146 21ur-9548 21ur-5149 21ur-8348 21ur-15423 T19E7.29 mir-4815
H35B03.2 21ur-4552 21ur-10077 21ur-11646 M03D4.5 21ur-9792 21ur-12951 C49A9.6 ugt-24 21ur-12904 21ur-6826 C01G5.25 vha-8 C17H12.2 rps-4 dbd-13 C06E4.3 F42C5.4 F42C5.13 pitr-1 F32E10.10 cla-1 F45E4.15 hcf-1 swd-2.2
tag-322 Y42H9B.9 hgrs-1 C07G1.14 his-31 his-32 D2096.5 nap-1 C49C8.1 klp-11 F20C5.11 D1046.10 D1046.16 mppb-1 nrfl-1 F49C12.7 coa-4 T20D3.14 F56D5.6 ethe-1 C33A12.19 mtr-4 mir-4934 dur-1 uba-1
K04D7.11 K04D7.15 F13H10.9 fkb-1 F36H1.13 gtl-1 B0035.3 pfd-4 B0035.22 F12F6.1 mig-38 F40F11.5 M117.1 F38H4.15 fat-6 T12G3.10 B0001.12 vps-8 tag-335 vkmt-1 wdr-46 C25G4.8 C25G4.16 T23F6.2 ttr-51
afmd-2 21ur-168 21ur-7831 21ur-6736 21ur-13 21ur-2469 21ur-8945 21ur-15088 21ur-8701 21ur-8263 dld-1 LLC1.120 21ur-4172 21ur-381 21ur-12464 21ur-9165 21ur-11004 21ur-15474 F13G11.t1 21ur-1880 21ur-15674 21ur-14944 21ur-10270 21ur-11392 21ur-5888
F13G11.145 rps-18 sec-61.A linc-60 eef-1B.2 srg-51 21ur-2874 21ur-5845 21ur-14502 21ur-9233 pkd-2 Y73F8A.t1 21ur-1058 21ur-8942 21ur-11678 21ur-12952 ccg-1 21ur-4841 21ur-5930 21ur-5817 21ur-3147 21ur-982 21ur-14511 21ur-9475 21ur-404
21ur-12537 21ur-5661 21ur-7379 21ur-794 21ur-7423 21ur-8660 Y7A9D.t2 Y7A9D.62 21ur-8563 21ur-14311 21ur-6472 atgp-1 W03F9.1 nhr-202 nhr-212 nhr-58 trm-2A W07B8.4 F16B4.7 F16B4.6 nhr-256 ZK697.16 hsp-16.2 hsp-16.41 str-253
nhr-228 cyp-33C9 T28A11.6 T28A11.2 fbxa-65 ugt-64 pygl-1 T22F3.t1 T22F3.t4 gid-7 chk-1 cyp-33C8 gmpr-1 fipp-1 Y47D7A.17 K03B4.2 K03B4.1 adss-1 Y58A7A.5 Y58A7A.8 glb-32 ugt-51 C03A7.13 C18C4.17 gcst-1
nhr-142 F26F12.13 F26F12.17 fos-1 F31F7.4 F31F7.7 T28C12.12 T28C12.7 ZK40.4 ZK40.5 mtl-1 T19F4.5 T19F4.6 K11C4.6 K11C4.7 Y57E12B.5 Y57E12B.8 Y57E12AL.1 Y57E12AL.6 ugt-41 gei-6 krr-1 srp-6 F25E5.5 F25E5.1
C50E3.5 F19F10.11 Y97E10C.t1 C26F1.1 abhd-12 natb-1 Y97E10AL.4 D1014.11 cri-2 F45F2.10 fip-4 ZC190.14 K06C4.25 nhr-44 hum-2 E02C12.16 K06A4.7 F25B3.5 ztf-9 ZK287.11 hrg-3 lpd-9 erh-1 plrg-1 F32D8.5
F32D8.14 pak-2 T04C12.29 T04C12.22 math-33 gpa-1 T19C4.11 T19C4.16 clc-6 cnb-1 F55C10.8 F57B7.9 F43A11.8 F35B12.17 T27F2.5 T27F2.6 W05E10.5 W05E10.11 nhr-207 ZK836.6 ZK836.11 ZK836.17 twk-24 srh-16 srpa-68
F28C1.14 cal-1 F45D3.14 T16G1.18 scyl-1 C26E1.7 uig-1 C26E1.4 F53F1.3 F53F1.14 cav-2 micu-3 him-5 D1086.3 smy-3 trm-1 ints-2 F47B8.10 cept-2 clec-57 F08H9.11 F08H9.13 ril-1 C53A5.18 mpst-3
cpr-3 nhr-291 F28F8.9 haf-3 F57A10.2 str-60 gst-38 his-3 his-4 T10C6.19 linc-61 slc-9B.2 F57G8.t1 F57G8.t4 F57G8.12 F13A7.11 F36D3.1 cpl-1 F49H6.5 F49H6.8 srz-57 C18D4.t1 C18D4.8 fbxa-175 C06H5.8
Y39B6A.37 reps-1 Y39B6A.5 pph-5 Y39B6A.3 Y43F8B.23 Y43F8C.22 Y43F8C.t6 F38A6.4 Y44A6D.3 amx-3 acs-12 ZK1193.8 ugt-46 vps-45 21ur-15445 unc-1 T13G4.1 C52B11.5 W05H7.1 dhs-25 D1005.10 ZK380.6 21ur-14662 igcm-4
Y102A11A.14 Y102A11A.16 nlp-45 K02E10.4 K02E10.6 cgef-1 F55F1.6 F55F1.11 F52B10.13 F52B10.15 sec-3 lbp-3 sorf-1 mir-271 unc-78 C04F6.8 ZK377.9 F47B7.10 F47B7.15 F47B7.16 F09F9.9 F48D6.4 ets-10 21ur-13027 cka-2
C52B9.8 cest-26 F15A8.14 F02E8.11 F02E8.12 F55D10.6 F55D10.7 R08E3.3 set-30 sek-3 C31H2.3 Y34B4A.2 F32A6.t1 F32A6.12 dlg-1 T23F2.10 T23F2.11 T22B7.14 T22B7.16 T22B7.22 C54H2.10 C54H2.11 dct-11 C14F11.34 rml-3
C03B1.7 T28B4.t1 T28B4.14 bgal-2 asp-3 asg-2 glr-6 C53B7.3 C54D1.7 ZK867.17 ZK867.19 syd-9 ZK867.8 ZK867.9 ZK867.4 T08A9.t1 T08A9.15 ttr-59 sox-2 K08A8.5 K08A8.9 K08A8.14 K08A8.23 K08A8.29 F26A10.14
ZK154.5 adm-4 eef-1A.2 F22F1.t2 F22F1.t3 F22F1.5 C17H11.7 C17H11.9 H03E18.3 H03E18.5 sdha-1 D2021.5 D2021.6 utx-1 K09E2.3 F53A9.8 21ur-14115 C28G1.2 sec-15 C28G1.t1 C28G1.8 C28G1.9 C48C5.t4 C48C5.7 C23F12.7
B0272.3 T19C11.3 lgc-47 F42G10.t1 F42G10.4 ncs-4 C07A4.4 C07A4.7 cnc-8 F41E7.9 R07E3.1 C05A9.5 C05A9.6 C09F12.3 21ur-14255 apt-9 W02H3.1 C05C9.10 C05C9.t1 C05C9.t2 C05C9.7 hst-2 C03A3.4 C03A3.1 F38B2.6
F48C5.3 F48C5.7 F48C5.8 T04F8.8 noca-2 F55G7.1 W06B3.3 W06B3.5 lgc-16 F42F12.t1 T18D3.6 T18D3.t1 C02B4.13 K02A4.t1 K02A4.t2 K02A4.4 K02A4.9 nhr-25 F11C1.11 F17H10.7 srf-5 bra-1 C40C9.7 C40C9.11 C04A11.t1
nhr-71 cest-13 M03B6.4 F28H6.7 ceh-89 gfi-3 sym-1 F54E4.5 F54E4.8 C05G5.5 F45B8.10 dhhc-1 C33A11.t1 F59D12.7 ZK678.t1 ZK678.11 ZK678.t4 acl-1 mir-84 B0395.8 B0395.9 F01G12.9 F01G12.13 K05G3.t1 T01C8.2
mbl-1 K02H8.5 C53C11.7

Transcription factor: hlh-30 (Helix-loop-helix protein 30)
